Disease: congenital nonspherocytic hemolytic anemia 10
Species: Rattus norvegicus
Database: Rat Genome Database disease ontology annotations
Description: A congenital nonspherocytic hemolytic anemia that has material basis in homozygous or compound heterozygous mutation in the GSR gene on chromosome 8p21.
Identifier: DOID:0051009
Synonyms: CNSHA10; Hemolytic Anemia due to Deficiency of Glutathione Reductase, in Red Cells; Hemolytic Anemia due to Glutathione Reductase Deficiency
Parent terms: is a congenital nonspherocytic hemolytic anemia
Evidence codes: ISO sequence orthology

Genes annotated directly (2):
- Gsr (glutathione-disulfide reductase): ISO from OMIM; ISO from ClinVar PMID:25741868
- Zmiz1 (zinc finger, MIZ-type containing 1): ISO from ClinVar PMID:25741868
